# histone H3K4 trimethyltransferase activity

Organism: Homo sapiens
Source: Gene Ontology annotations
Aspect: molecular function
Evidence codes: EXP inferred from experiment; IDA direct assay; IEA electronic annotation

Catalysis of the reaction: L-lysyl4-[histone H3] + 3 S-adenosyl-L-methionine = 2 H+ + N6,N6-trimethyl-L-lysyl4-[histone H3] + 3 S-adenosyl-L-homocysteine. This reaction is the successive addition of three methyl groups to the unmethylated lysine residue at position 4 of histone H3, producing histone H3K4me3.

Genes annotated directly (5):
- KMT2A (lysine methyltransferase 2A): enables, IDA PMID:20861184
- PRDM9 (PR/SET domain 9): enables, EXP PMID:24095733; EXP PMID:24634223; EXP PMID:26833727; EXP PMID:27129774; 1 more
- SMYD1 (SET and MYND domain containing 1): enables, IEA
- SMYD2 (SET and MYND domain containing 2): enables, IEA
- SMYD3 (SET and MYND domain containing 3): enables, IEA

Identifier: GO:0140999
Synonyms: histone H3K4 trimethylase activity; histone lysine N-trimethyltransferase activity (H3-K4 specific)
Parent terms: is a histone H3K4 methyltransferase activity
